SIGMAR1 (sigma receptor chaperone 1)
Homo sapiens, GTRD 20.06

Method: at least one ChIP-seq meta-cluster of the factor in the promoter, -1000 to +100 bp from the transcription start site

Bound genes (15):
- PLSCR4 (phospholipid scramblase 4)
- MAPK8IP2 (mitogen-activated protein kinase 8 interacting protein 2)
- CHRNB2 (cholinergic receptor nicotinic beta 2 subunit)
- SCRT1 (scratch family transcriptional repressor 1)
- EEF1A1 (eukaryotic translation elongation factor 1 alpha 1)
- CARMIL2 (capping protein regulator and myosin 1 linker 2)
- ENSG00000260778
- MIR7-3 (microRNA 7-3)
- MIR7-3HG (MIR7-3 host gene)
- SNAP25-AS1 (SNAP25 antisense RNA 1)
- GLRA1 (glycine receptor alpha 1)
- MTCO3P12 (MT-CO3 pseudogene 12)
- RNPS1 (RNA binding protein with serine rich domain 1)
- HTR5A (5-hydroxytryptamine receptor 5A)
- EP300 (EP300 lysine acetyltransferase)
